Organism: Homo sapiens
Source: Enrichr library Human Phenotype Ontology
Set type: genes associated with a phenotype
Resource: http://www.human-phenotype-ontology.org/

Genes (9):
ACTA1, COL6A1, COL6A2, COL6A3, DNA2, GRIA3, NEB, NSDHL, TGFB1

Set: Slender build (HP:0001533)
